Organism: Mus musculus
Source: MSigDB 2026.2.Mm, Mammalian Phenotype Ontology

Members (18):
Angptl4, Bcl2, Cbs, Dcbld2, Flvcr2, Lpar4, Notch3, Parva, Pdgfb, Pdgfd, Pdgfrb, Prelp, Ptprj, Runx1, S1pr1, Sox18, Tek, Vegfa

Gene set: MP_ABNORMAL_PERICYTE_MORPHOLOGY
any structural anomaly of the connective tissue cells that occurs around capillaries or other small blood vessels
Exact source: MP:0003719
